Gene set: PMC10363146-41598 2023 38681 MOESM1 ESM.pdf-487-CENPA CENPA
Species: Homo sapiens
Database: Enrichr library Rummagene transcription factors
Study: PMC10363146
Set type: gene sets mined from supplementary tables of open-access papers
Resource: https://rummagene.com/

Genes (24):
- SCUBE2 (signal peptide, CUB domain and EGF like domain containing 2)
- KLF5 (KLF transcription factor 5)
- EBF1 (EBF transcription factor 1)
- GLIPR2 (GLI pathogenesis related 2)
- MOXD1 (monooxygenase DBH like 1)
- RTKN2 (rhotekin 2)
- NOTCH2 (notch receptor 2)
- PIF1 (PIF1 5'-to-3' DNA helicase)
- ARL13B (ARF like GTPase 13B)
- AREG (amphiregulin)
- OR52E4 (olfactory receptor family 52 subfamily E member 4)
- WEE1 (WEE1 G2 checkpoint kinase)
- ITGA5 (integrin subunit alpha 5)
- IRAK2 (interleukin 1 receptor associated kinase 2)
- TTC39A (tetratricopeptide repeat domain 39A)
- TTC24 (tetratricopeptide repeat domain 24)
- IER3 (immediate early response 3)
- SPECC1 (sperm antigen with calponin homology and coiled-coil domains 1)
- MAP4K1 (mitogen-activated protein kinase kinase kinase kinase 1)
- CHD4 (chromodomain helicase DNA binding protein 4)
- IL21R (interleukin 21 receptor)
- CDC42SE2 (CDC42 small effector 2)
- DDHD1 (DDHD domain containing 1)
- FAP (fibroblast activation protein alpha)
